Organism: Canis lupus familiaris
Source: Gene Ontology annotations
Aspect: biological process
Evidence codes: IEA electronic annotation

Genes annotated directly (1):
- CARTPT (CART prepropeptide): involved in, IEA

GO term: positive regulation of epinephrine secretion
Any process that activates or increases the frequency, rate or extent of the regulated release of epinephrine.
Identifier: GO:0032812
Synonyms: positive regulation of adrenaline secretion; up regulation of epinephrine secretion; up-regulation of epinephrine secretion; upregulation of epinephrine secretion
Parent terms: is a regulation of epinephrine secretion; is a positive regulation of catecholamine secretion
Regulates: positively regulates epinephrine secretion
